Organism: Homo sapiens
Source: DSigDB
Evidence: approved drug, PubChem bioassay activity

Targets (1):
- ADRB2 (adrenoceptor beta 2)

Compound: Levalbuterol hydrochloride
